Organism: Xenopus tropicalis
Source: Gene Ontology annotations
Aspect: molecular function
Evidence codes: IBA biological aspect of ancestor; IEA electronic annotation

Genes annotated directly (1):
- hmgcs1: enables, IEA; IBA

GO term: hydroxymethylglutaryl-CoA synthase activity
Catalysis of the reaction: acetoacetyl-CoA + acetyl-CoA + H2O = (S)-3-hydroxy-3-methylglutaryl-CoA + CoA + H+.
Identifier: GO:0004421
Parent terms: is a acyltransferase activity, acyl groups converted into alkyl on transfer
